Organism: Homo sapiens
Source: miEAA, miRPathDB GO Biological process mature

microRNAs (4):
hsa-miR-212-3p, hsa-miR-23a-3p, hsa-miR-155-5p, hsa-miR-199a-3p

microRNA set: glutamine metabolic process
